Hereditary Non-Polyposis Colon Cancer Type 2
Homo sapiens, DisGeNET, all sources

UMLS: C1333991
Class: Neoplastic Process

Score 0.3 or more (19):
MLH1 ATM BARD1 CDH1 CDKN1B CTNNA1 EPHX1 MSH3 PTPRJ RPS20 SMARCA4 XRCC4 EXO1 CHEK2 FAN1 MLH3 SEMA4A NFKBIZ PALB2

Score 0.1 to 0.3 (1):
MSH2

Score below 0.1, mostly text-mined (3):
- BRCA2 (BRCA2 DNA repair associated)
- CDKN2A (cyclin dependent kinase inhibitor 2A)
- H3P10 (H3 histone pseudogene 10)
